Organism: Homo sapiens
Source: Rat Genome Database disease ontology annotations
Evidence codes: EXP inferred from experiment; IAGP association of genotype and phenotype; ISS sequence or structural similarity

Genes annotated directly (14):
- PDZD7 (PDZ domain containing 7): IAGP from ClinVar PMID:20440071
- MID1 (midline 1): IAGP from ClinVar PMID:16757948
- CFC1 (cryptic, EGF-CFC family member 1): EXP from CTD PMID:11799476
- CFC1B (cryptic, EGF-CFC family member 1B): ISS from MouseDO
- CHD7 (chromodomain helicase DNA binding protein 7): IAGP from ClinVar PMID:16155193; IAGP from ClinVar PMID:25741868
- HSPG2 (heparan sulfate proteoglycan 2): ISS from MouseDO
- DNAH5 (dynein axonemal heavy chain 5): IAGP from ClinVar PMID:11788826
- DNAAF1 (dynein axonemal assembly factor 1): IAGP from ClinVar PMID:16199547
- SLC19A1 (solute carrier family 19 member 1): susceptibility, IAGP PMID:22868813
- MTHFR (methylenetetrahydrofolate reductase): susceptibility, IAGP PMID:22868813
- DVL2 (dishevelled segment polarity protein 2): ISS from MouseDO
- PKD1L1 (polycystin 1 like 1, transient receptor potential channel interacting): IAGP from ClinVar; IAGP from ClinVar PMID:25741868
- MED13L (mediator complex subunit 13L): IAGP from ClinVar; IAGP from ClinVar PMID:14638541; IAGP PMID:14638541; 9 more
- GDF1 (growth differentiation factor 1): EXP from CTD PMID:17924340

Genes annotated directly: IAGP from ClinVar (8):
ACVR1B BMP2 CFAP300 CFAP46 DNAH6 HECW2 PCLO SIN3A

Further genes annotated to more specific terms (25):
SMAD2, KMO, SETD5, TBL1XR1, TBX1, ADD1, SUPT16H, ISL1, NKX2-6, TBX2, YES1, DLL4, CELSR1, NKX2-5, GATA6, SCN2A, NODAL, GRIA4, GATA4, DNAAF11, ECE1, MYCN, FOXH1, ZFPM2, PIGN

Disease: dextro-looped transposition of the great arteries
A congenital heart disease characterized by complete inversion of the great vessels where the aorta incorrectly arises from the right ventricle and the pulmonary artery incorrectly arises from the left ventricle.
Identifier: DOID:0060770
Synonyms: congenitally uncorrected transposition of the great arteries; congenitally uncorrected transposition of the great vessels; dextro-looped transposition of the great arteries 1; D-TGA; DTGA1; great arteries transposition
Parent terms: is a congenital heart disease
Child terms with annotated genes: multiple types of congenital heart defects 6 (1); double outlet right ventricle (33); Congenitally Corrected Transposition of the Great Arteries (1)
